Organism: Mus musculus
Source: Enrichr library Allen Brain Atlas 10x scRNA 2021
Set type: marker genes of a cell type
Resource: https://portal.brain-map.org/

Up-regulated or higher (47):
Tent5a Pcbp3 Nrg2 Mir124a-1hg Resp18 Rims4 Eepd1 Tbl1x Tex9 Chd6 Pdxk Cul1 Rims1 Klhl33 Fgf9 Fgf13 Dnmbp Pank1 Rfx7 Pnoc Plekho1 Pvt1 Kctd6 Wwp1 Pip4p1
Ghr Phka2 A330102I10Rik Adamts17 Xrcc5 Mrpl45 Igsf11 Afap1 Ralgapb Sv2c Homer2 Marchf4 Rapgef4os1 Gm3510 Crispld1 Disp3 Tox3 Atp11c Elovl4 Arhgef37 Tmod3 Mpdz

Down-regulated or lower (27):
Ptprj, Marcks, Phf24, Ppp2r2b, Lrfn5, Timp2, Epha5, Ntrk3, Tnr, Marchf1, Ralyl, Rit2, D430041D05Rik, Cacna2d3, Syt4, Grm7, Nrcam, Grid1, Dync1i1, Kcnq3, Pgm2l1, Hivep3, Dip2c, Tspan13, Mir124-2hg,
Prkcg, Sv2b

Set: Mouse 9 Lamp5
